Transcription factor: ZNF814 (zinc finger protein 814)
Species: Homo sapiens
Database: ChEA3 tissue library, lymphatic
Content: genes co-expressed with the factor in samples of this tissue

Co-expressed genes (300):
ZNF587, TBC1D8B, TMEM45A, BLOC1S6, SMG1, COA1, METTL21A, VPS53, TTC34, ARID1B, ZNF493, ZNF26, MIPOL1, TMEM182, LRRC18, C15orf40, RPAP2, MYCBP2, SPATA31G1, KIAA1328, HLA-DQA1, ZNF549, ASTN2, ZNF431, ZNF506,
UGT8, TUT4, KPNA5, MORC4, OLA1P3, FAM228B, SLC35E3, RP11-307A17.2, TNRC6B, TTN, ZNF382, TRIM72, FSIP2, ORC4, ATP9B, LRRC37A4P, ACOT11, HNRNPA1P54, DPY19L2P2, MPV17L, CYSLTR1, RP11-74M13.4, PGM5P2, ADAMTSL3, KIAA2012,
SHISA9, ZNF141, SHISAL2A, C12orf76, ZNF791, RP11-2I17.1, FAM227A, WDFY4, CTC-281F24.3, AP000769.1, ASH1L, CCDC30, HNRNPA1P49, ZFP42, FAM241A, C2CD3, MYO18A, CIITA, SLC22A20P, RSKR, CTD-2521M24.4, ZNF226, ZNF780B, KMT2D, BTBD6P1,
PRAG1, MAPKAPK5, BTLA, XKR9, UNC80, TEX9, ITPR1, ZNF793, SIPA1L3, MICAL3, SPDYE16, FRK, LRCH3, STK33, GALR1, CTB-133G6.1, USF3, ZNF789, CFAP54, CSPG4P12, NRDE2, TCTN1, SRRM2, ASB3, AL590235.1,
SMAD2, INO80D, CCSER1, ANKLE2, WDPCP, GABPB2, SETX, TBC1D32, POU2F1, RP11-386I23.1, TLE3, COL19A1, ACSF3, SPEN, ADAM28, ZDHHC4P1, NPIPB4, RP5-1049G16.4, GUSBP3, RP11-192H23.4, ZNF667, IKZF3, FP325331.1, RP11-10O17.1, NOPCHAP1,
RP11-455G16.1, MARCHF1, XPNPEP3, PDE6A, POLR2J2, TNFRSF13C, AKAP13, USP34, EP300, SETBP1, SLC13A4, STX7, ZBTB8B, ODCP, TMC2, RIC3, MYLK3, CREBBP, DEPDC5, PTPN2P1, LRRC37A3, ZNF766, CHD2, RP11-564A8.4, ZNF70,
TMEM212, ITSN2, NPAP1P6, ESR2, IYD, RNASE10, LINGO3, ZNF417, SFT2D2, KYNU, CYB5R5, ZNF737, GLB1L3, ARID1A, SLC38A9, ATXN3, ZNF439, RP1-315G1.1, TRIM38, NIPBL, ICA1L, KMT2C, CTD-2583A14.11, ZNF66, ZNF594,
PCDHA4, ZNF264, DMXL1, ZNF587P1, EYS, SACK1F, TMEM131, PLEKHG7, DMTF1, LPAR5, C12orf42, MED9, SMG1P1, CDK12, SON, TAS2R4, RBM15, POU5F2, SOD2, MTND1P10, USP6NL, METTL2B, MGAT4C, CTD-2554C21.2, ETFBKMT,
BIRC6, PRRC2B, ZNF875, FGD2, GOSR1, FCHSD2, ZNF675, WDR97, PARP15, FMNL3, RREB1, SMG1P4, ZNF445, MAB21L3, KMT2A, TMEM154, YWHAQP5, ZFP14, TLR7, SMG1P7, RASEF, ZNF257, SCAND2P, TMEM78, MDM4,
SPDYE3, DENND3, SPDYE10, MED28, ATF7IP, TPM3P9, TRIM73, TLR6, ZNF273, HERC2P8, LENG8, NPAP1P4, MARVELD3, DUOX1, ZNF708, POLR2J3, CDKL5, ZNF519, RP11-12J10.3, HTN1, AL354828.2, ASB14, RUNDC1, TPH1, HERC2P5,
HTN3, ZBTB25, KCNB1, CYP3A5, CICP27, UBR4, NANOG, LRIG2, FAM221A, PPIL6, RP11-393I2.2, CFAP221, AGO3, C4orf36, CEACAM22P, BOD1L1, ZYG11A, UBN2, LPO, AC010287.1, ZSCAN30, AC002400.1, STRBP, SLC60A2, YES1P1,
ZNF318, AFF3, CPNE5, EXOSC6, RP11-44D5.1, RP11-124L9.2, PIK3C2B, GRM6, FCRL1, FLVCR1, GGA2, RESF1, ZNF169, PRR12, TSPAN10, ZNF426, INTU, VPS13C, DLEU1, PAX5, DENND4A, WTIP, PARP14, ZNF470, SETD4
